microRNA set: regulation of systemic arterial blood pressure by ischemic conditions (GO:0001980)
Species: Homo sapiens
Database: miEAA, GO Annotations indirect mature

microRNAs (1):
hsa-miR-375-3p
